strabismus
Homo sapiens, Alliance of Genome Resources disease annotations

A hyperopia that is characterized by eyes that do not properly align with each other when looking at an object.

Identifier: DOID:540
Synonyms: Comitant Strabismus; Convergent Comitant Strabismus; Noncomitant Strabismus; Phoria; phorias; squint
Parent terms: is a ocular motility disease; is a hyperopia
Child terms with annotated genes: 3MC syndrome 2 (1); Duane retraction syndrome (4)
Evidence codes: IEP expression pattern

Associated genes (1):
- BMP4 (bone morphogenetic protein 4): marker, IEP PMID:14710472

Further genes annotated to more specific terms (5):
SALL4, COLEC11, MAFB, FOXL2, CHN1
